Disease: Gastrooesophageal cancer
Species: Homo sapiens
Database: DisGeNET, all sources
UMLS: C1112160
Class: Neoplastic Process

Score 0.1 to 0.3 (1):
- ERBB2 (erb-b2 receptor tyrosine kinase 2)

Score below 0.1, mostly text-mined (25):
MET, CD274, KRAS, MAP2K7, PTPN11, TYMS, ALDH1A1, CD44, DPYD, EGFR, ESR1, ESR2, FGFR2, GSTP1, HGF, KDR, MST1R, SERPINE1, PLG, SRM, TRIO, UGT2B7, PROM1, SPHK1, ABCG2
